Organism: Homo sapiens
Source: miEAA, miRTarBase mature

microRNAs (1):
- hsa-miR-210-3p

microRNA set: AIFM3
